Organism: Aspergillus nidulans FGSC A4
Source: Gene Ontology annotations
Aspect: biological process
Evidence codes: IBA biological aspect of ancestor; IEA electronic annotation

Genes annotated directly: involved in, IBA; IEA (8):
- ANIA_02077 (ribosome biosynthesis protein ENP2)
- ANIA_05010 (snoRNA-binding rRNA-processing protein UTP6)
- ANIA_06265 (WDR46/Utp7 family WD40 repeat domain-containing protein)
- ANIA_06266 (small subunit rRNA maturation protein TSR1)
- ANIA_06585 (ATP-dependent RNA helicase ECM16)
- ANIA_06679 (ribosomal 40S subunit protein S13)
- ANIA_08183 (snoRNA-binding rRNA-processing protein PWP2)
- ura7 (small subunit rRNA maturation protein UTP4)

Genes annotated directly: involved in, IEA (9):
ANIA_00133, ANIA_00305, ANIA_00350, ANIA_01319, ANIA_03313, ANIA_06085, ANIA_08860, has1, S10a

Genes annotated directly: involved in, IBA (15):
- ANIA_01164 (rRNA-processing protein SAS10)
- ANIA_01983 (uncharacterized protein)
- ANIA_02079 (pre-rRNA-processing TSR2 family protein)
- ANIA_02292 (uncharacterized protein)
- ANIA_04226 (rRNA-processing protein SOF1)
- ANIA_06334 (GTPase BMS1)
- ANIA_09468 (40S ribosomal protein uS9)
- ANIA_10052 (rRNA-binding ribosome biosynthesis protein UTP23)
- ANIA_10865 (rRNA-processing FCF1 family protein)
- bfr2
- efg1
- lcp5 (small subunit rRNA maturation protein LCP5)
- rrp36 (rRNA-processing protein rrp36)
- utp10 (snoRNA-binding rRNA-processing protein UTP10)
- utp25

Further genes annotated to more specific terms (20):
- ANIA_01474 (rRNA-processing endoribonuclease)
- ANIA_02147 (protein rrp5)
- ANIA_02759 (18S rRNA pseudouridine methyltransferase)
- ANIA_03652 (ribonuclease P protein subunit p40)
- ANIA_03938 (putative HEAT repeat protein (DRIM))
- ANIA_04065 (KRI1 family protein)
- ANIA_04456 (ribosomal RNA-processing protein RRP9)
- ANIA_04460 (U3 snoRNA-associated protein UTP13)
- ANIA_05789 (18S rRNA methyltransferase BUD23)
- ANIA_05875 (ribosome biosynthesis protein KRR1)
- ANIA_06088 (uncharacterized protein)
- ANIA_07458 (WD40 repeat domain-containing protein)
- ANIA_09398 (snoRNA-binding rRNA-processing protein ENP1)
- esf2
- mrd1 (RNA-binding ribosome biosynthesis protein MRD1)
- noc4 (ribosome biosynthesis protein NOC4)
- nop58 (RNA-processing protein NOP58)
- nop9 (RNA-binding RNA processing protein NOP9)
- pno1
- rps21 (40S ribosomal protein eS21)

GO term: maturation of SSU-rRNA from tricistronic rRNA transcript (SSU-rRNA, 5.8S rRNA, LSU-rRNA)
Any process involved in the maturation of a precursor Small SubUnit (SSU) ribosomal RNA (rRNA) molecule into a mature SSU-rRNA molecule from the pre-rRNA molecule originally produced as a tricistronic rRNA transcript that contains the Small Subunit (SSU) rRNA, 5.8S rRNA, and the Large Subunit (LSU) in that order from 5' to 3' along the primary transcript.
Identifier: GO:0000462
Parent terms: is a maturation of SSU-rRNA
Child terms with annotated genes: endonucleolytic cleavage in ITS1 to separate SSU-rRNA from 5.8S rRNA and LSU-rRNA from tricistronic rRNA transcript (SSU-rRNA, 5.8S rRNA, LSU-rRNA) (21); endonucleolytic cleavage to generate mature 3'-end of SSU-rRNA from (SSU-rRNA, 5.8S rRNA, LSU-rRNA) (2); endonucleolytic cleavage to generate mature 5'-end of SSU-rRNA from (SSU-rRNA, 5.8S rRNA, LSU-rRNA) (17); endonucleolytic cleavage in 5'-ETS of tricistronic rRNA transcript (SSU-rRNA, 5.8S rRNA, LSU-rRNA) (17)
